Ganglioside GD1a (d18:1/26:1(17Z))
Homo sapiens, Harmonizome dataset HMDB Metabolites of Enzymes

Link: http://www.hmdb.ca/metabolites/HMDB11806
Set type: metabolite
Association: protein-metabolite associations by manual literature curation
Measurement: association by literature curation

Genes (39):
- GPAA1 (glycosylphosphatidylinositol anchor attachment 1)
- PIGT (phosphatidylinositol glycan anchor biosynthesis class T)
- PIGA (phosphatidylinositol glycan anchor biosynthesis class A)
- CPTP (ceramide-1-phosphate transfer protein)
- GBA2 (glucosylceramidase beta 2)
- GLTP (glycolipid transfer protein)
- GBGT1 (globoside alpha-1,3-N-acetylgalactosaminyltransferase 1 (FORS blood group))
- LBP (lipopolysaccharide binding protein)
- PIGO (phosphatidylinositol glycan anchor biosynthesis class O)
- NPC2 (NPC intracellular cholesterol transporter 2)
- CD1B (CD1b molecule)
- PLEKHA8P1 (pleckstrin homology domain containing A8 pseudogene 1)
- CD1D (CD1d molecule)
- PIGM (phosphatidylinositol glycan anchor biosynthesis class M)
- PIGF (phosphatidylinositol glycan anchor biosynthesis class F)
- PIGC (phosphatidylinositol glycan anchor biosynthesis class C)
- PIGV (phosphatidylinositol glycan anchor biosynthesis class V)
- PIGU (phosphatidylinositol glycan anchor biosynthesis class U)
- GLTPD2 (glycolipid transfer protein domain containing 2)
- B3GNT5 (UDP-GlcNAc:betaGal beta-1,3-N-acetylglucosaminyltransferase 5)
- PIGK (phosphatidylinositol glycan anchor biosynthesis class K)
- CD1E (CD1e molecule)
- PIGP (phosphatidylinositol glycan anchor biosynthesis class P)
- PIGQ (phosphatidylinositol glycan anchor biosynthesis class Q)
- PIGW (phosphatidylinositol glycan anchor biosynthesis class W)
- PLEKHA8 (pleckstrin homology domain containing A8)
- PIGH (phosphatidylinositol glycan anchor biosynthesis class H)
- CD1C (CD1c molecule)
- PIGY (phosphatidylinositol glycan anchor biosynthesis class Y)
- B3GALT5 (beta-1,3-galactosyltransferase 5)
- GM2A (ganglioside GM2 activator)
- PIGL (phosphatidylinositol glycan anchor biosynthesis class L)
- PIGX (phosphatidylinositol glycan anchor biosynthesis class X)
- PIGN (phosphatidylinositol glycan anchor biosynthesis class N)
- PIGG (phosphatidylinositol glycan anchor biosynthesis class G (EMM blood group))
- PIGB (phosphatidylinositol glycan anchor biosynthesis class B)
- PIGZ (phosphatidylinositol glycan anchor biosynthesis class Z (Gwada blood group))
- CD1A (CD1a molecule)
- PIGS (phosphatidylinositol glycan anchor biosynthesis class S)
